Organism: Caenorhabditis elegans
Source: WormEnrichr library GO Molecular Function 2018
Set type: genes annotated to a Gene Ontology molecular function

Genes (13):
C49H3.4, lsm-4, mec-8, mog-2, parn-2, prp-4, prp-8, rbm-22, rnp-2, rnp-3, rnp-7, sart-3, Y17G7B.18

Gene set: snRNA binding (GO:0017069)
